microRNA set: mitochondrial intermembrane space protein transporter complex (GO:0042719)
Species: Homo sapiens
Database: miEAA, GO Annotations indirect mature

microRNAs (250):
hsa-miR-4309, hsa-miR-3941, hsa-miR-6832-3p, hsa-miR-520b-3p, hsa-miR-4667-3p, hsa-miR-548e-5p, hsa-miR-143-3p, hsa-miR-7162-5p, hsa-miR-532-3p, hsa-miR-7107-5p, hsa-miR-4731-5p, hsa-miR-4672, hsa-miR-98-5p, hsa-miR-6843-3p, hsa-miR-650, hsa-miR-5589-5p, hsa-miR-329-3p, hsa-miR-569, hsa-miR-8055, hsa-miR-3156-3p, hsa-miR-5695, hsa-miR-665, hsa-miR-4283, hsa-miR-3652, hsa-miR-362-3p,
hsa-miR-1295b-3p, hsa-miR-378g, hsa-miR-302a-3p, hsa-miR-6506-5p, hsa-miR-6790-3p, hsa-miR-30a-5p, hsa-miR-3157-5p, hsa-miR-4635, hsa-miR-6833-3p, hsa-miR-6511a-5p, hsa-miR-6849-3p, hsa-miR-6727-3p, hsa-miR-302c-3p, hsa-miR-6796-3p, hsa-miR-4741, hsa-miR-302b-3p, hsa-miR-6769b-3p, hsa-miR-3183, hsa-miR-3675-5p, hsa-miR-4307, hsa-miR-15a-5p, hsa-miR-4674, hsa-miR-762, hsa-miR-186-3p, hsa-miR-302e,
hsa-miR-6499-3p, hsa-miR-5580-5p, hsa-miR-190a-3p, hsa-miR-6783-3p, hsa-miR-6736-5p, hsa-miR-6729-5p, hsa-miR-6815-3p, hsa-miR-7110-3p, hsa-miR-342-3p, hsa-miR-7703, hsa-miR-939-3p, hsa-miR-4789-3p, hsa-miR-4279, hsa-miR-570-3p, hsa-miR-6862-3p, hsa-miR-373-3p, hsa-miR-6821-3p, hsa-miR-375-3p, hsa-miR-466, hsa-miR-5001-5p, hsa-miR-516b-3p, hsa-miR-520c-3p, hsa-miR-6828-5p, hsa-miR-520d-3p, hsa-miR-4768-5p,
hsa-miR-8077, hsa-miR-6876-5p, hsa-let-7b-5p, hsa-miR-4489, hsa-miR-520e-3p, hsa-miR-4776-3p, hsa-miR-3612, hsa-miR-4506, hsa-miR-4534, hsa-miR-6720-5p, hsa-miR-6809-3p, hsa-miR-125a-3p, hsa-miR-3663-5p, hsa-miR-5587-5p, hsa-miR-655-3p, hsa-miR-766-3p, hsa-miR-630, hsa-miR-519d-5p, hsa-miR-4643, hsa-miR-892b, hsa-miR-374c-5p, hsa-miR-4680-5p, hsa-miR-195-5p, hsa-miR-4437, hsa-miR-4492,
hsa-miR-1236-3p, hsa-miR-100-3p, hsa-miR-4639-3p, hsa-miR-1304-3p, hsa-miR-6873-3p, hsa-miR-181a-2-3p, hsa-miR-640, hsa-miR-2276-3p, hsa-miR-6794-3p, hsa-miR-4722-3p, hsa-miR-6743-3p, hsa-miR-4537, hsa-miR-3149, hsa-miR-4708-5p, hsa-miR-6509-3p, hsa-miR-4668-3p, hsa-miR-302d-3p, hsa-miR-372-3p, hsa-miR-4642, hsa-miR-668-3p, hsa-miR-6720-3p, hsa-miR-1587, hsa-miR-4701-3p, hsa-miR-6511a-3p, hsa-miR-455-3p,
hsa-miR-4649-5p, hsa-miR-877-3p, hsa-miR-6511b-3p, hsa-miR-4756-3p, hsa-miR-4770, hsa-miR-383-3p, hsa-miR-6800-3p, hsa-miR-5193, hsa-miR-6848-3p, hsa-miR-124-3p, hsa-miR-5089-5p, hsa-miR-4659a-5p, hsa-miR-627-3p, hsa-miR-603, hsa-miR-495-3p, hsa-miR-185-3p, hsa-miR-5590-5p, hsa-miR-6791-3p, hsa-miR-6845-3p, hsa-miR-129-5p, hsa-miR-6756-3p, hsa-miR-6801-5p, hsa-miR-8485, hsa-miR-6512-3p, hsa-miR-5688,
hsa-miR-6778-3p, hsa-miR-484, hsa-miR-1289, hsa-miR-1343-3p, hsa-miR-8082, hsa-miR-4476, hsa-miR-1827, hsa-miR-6776-5p, hsa-miR-4675, hsa-miR-26b-5p, hsa-miR-6131, hsa-miR-4801, hsa-miR-578, hsa-miR-4294, hsa-miR-1262, hsa-miR-4284, hsa-miR-3680-5p, hsa-miR-203b-3p, hsa-miR-376c-3p, hsa-miR-6088, hsa-miR-6083, hsa-miR-520h, hsa-miR-4731-3p, hsa-miR-1910-3p, hsa-miR-6784-3p,
hsa-miR-6516-5p, hsa-miR-4430, hsa-miR-150-5p, hsa-miR-3155a, hsa-miR-520g-3p, hsa-miR-516a-3p, hsa-miR-4789-5p, hsa-miR-7109-3p, hsa-miR-6829-5p, hsa-miR-1234-3p, hsa-miR-1277-5p, hsa-miR-378a-5p, hsa-miR-520a-3p, hsa-miR-6749-3p, hsa-miR-1224-3p, hsa-miR-155-5p, hsa-miR-6742-3p, hsa-miR-1260a, hsa-miR-15b-5p, hsa-miR-515-5p, hsa-miR-4723-3p, hsa-miR-128-3p, hsa-miR-3934-5p, hsa-miR-5011-5p, hsa-miR-1228-3p,
hsa-miR-27b-3p, hsa-miR-4443, hsa-miR-4486, hsa-miR-6515-5p, hsa-miR-16-5p, hsa-miR-4715-3p, hsa-miR-7977, hsa-miR-512-3p, hsa-miR-377-3p, hsa-miR-1229-3p, hsa-miR-5186, hsa-miR-27a-3p, hsa-miR-3194-3p, hsa-miR-4695-5p, hsa-miR-619-5p, hsa-miR-2681-5p, hsa-miR-125b-5p, hsa-miR-4498, hsa-miR-7850-5p, hsa-miR-6829-3p, hsa-miR-4793-3p, hsa-miR-6840-3p, hsa-miR-3135b, hsa-miR-661, hsa-miR-4781-3p,
hsa-miR-4783-3p, hsa-miR-3127-3p, hsa-miR-218-5p, hsa-miR-1296-5p, hsa-miR-3942-3p, hsa-miR-4656, hsa-miR-4763-5p, hsa-miR-3155b, hsa-miR-6890-3p, hsa-miR-6852-5p, hsa-miR-508-5p, hsa-miR-3198, hsa-miR-653-3p, hsa-miR-519e-5p, hsa-miR-4716-5p, hsa-miR-4301, hsa-miR-4267, hsa-miR-764, hsa-miR-3681-3p, hsa-miR-216a-3p, hsa-miR-7151-5p, hsa-miR-4659b-5p, hsa-miR-6836-3p, hsa-miR-3620-5p, hsa-miR-1260b
